TG(18:0/22:5(4Z,7Z,10Z,13Z,16Z)/20:3n6)
Homo sapiens, Harmonizome dataset HMDB Metabolites of Enzymes

Link: http://www.hmdb.ca/metabolites/HMDB45277
Set type: metabolite
Association: protein-metabolite associations by manual literature curation
Measurement: association by literature curation

Genes (34):
- APOA1 (apolipoprotein A1)
- APOA4 (apolipoprotein A4)
- APOA5 (apolipoprotein A5)
- APOB (apolipoprotein B)
- APOC3 (apolipoprotein C3)
- APOE (apolipoprotein E)
- CD36 (CD36 molecule (CD36 blood group))
- CEL (carboxyl ester lipase)
- CES1 (carboxylesterase 1)
- CETP (cholesteryl ester transfer protein)
- CPT1A (carnitine palmitoyltransferase 1A)
- CPT1B (carnitine palmitoyltransferase 1B)
- CPT2 (carnitine palmitoyltransferase 2)
- DGAT1 (diacylglycerol O-acyltransferase 1)
- DGAT2 (diacylglycerol O-acyltransferase 2)
- LIPA (lipase A, lysosomal acid type)
- LIPC (lipase C, hepatic type)
- LIPE (lipase E, hormone sensitive type)
- LIPF (lipase F, gastric type)
- LIPG (lipase G, endothelial type)
- LPL (lipoprotein lipase)
- MGLL (monoglyceride lipase)
- MOGAT1 (monoacylglycerol O-acyltransferase 1)
- MOGAT2 (monoacylglycerol O-acyltransferase 2)
- MOGAT3 (monoacylglycerol O-acyltransferase 3)
- MTTP (microsomal triglyceride transfer protein)
- P4HB (prolyl 4-hydroxylase subunit beta)
- PLB1 (phospholipase B1)
- PNLIP (pancreatic lipase)
- PNLIPRP1 (pancreatic lipase related protein 1)
- PNLIPRP2 (pancreatic lipase related protein 2 (gene/pseudogene))
- PNPLA3 (patatin like domain 3, 1-acylglycerol-3-phosphate O-acyltransferase)
- PNPLA4 (patatin like domain 4, phospholipase and triacylglycerol lipase)
- SLC27A1 (solute carrier family 27 member 1)
